# endodeoxyribonuclease complex (GO:1905347)

Organism: Homo sapiens
Source: miEAA, GO Annotations indirect mature

microRNAs (27):
hsa-miR-3616-5p, hsa-miR-130b-3p, hsa-miR-6771-3p, hsa-miR-155-5p, hsa-miR-7853-5p, hsa-miR-519c-3p, hsa-miR-215-5p, hsa-miR-5696, hsa-miR-519b-3p, hsa-miR-130a-3p, hsa-miR-3666, hsa-miR-548g-3p, hsa-miR-192-5p, hsa-miR-519a-3p, hsa-miR-548av-3p, hsa-miR-4694-3p, hsa-miR-573, hsa-miR-301b-3p, hsa-miR-454-3p, hsa-miR-186-5p, hsa-miR-4729, hsa-miR-105-5p, hsa-miR-4295, hsa-miR-4795-5p, hsa-miR-301a-3p,
hsa-miR-1283, hsa-miR-25-3p
